# complex cortical dysplasia with other brain malformations 2

Organism: Homo sapiens
Source: Alliance of Genome Resources disease annotations
Evidence codes: IAGP association of genotype and phenotype

A complex cortical dysplasia with other brain malformations that has material basis in autosomal dominant inheritance of heterozygous mutation in the kinesin family member 5C (KIF5C) gene on chromosome 2q23.

Associated genes (1):
- KIF5C (kinesin family member 5C): implicated, IAGP

Identifier: DOID:0090133
Synonyms: CDCBM2
Parent terms: is a autosomal dominant disease; is a complex cortical dysplasia with other brain malformations
